PMC5364060-NIHMS808256-supplement-supp table1.xlsx-LS Pathways Up - Genes-Inflammation Response
Homo sapiens, Enrichr library Rummagene signatures

Study: PMC5364060
Set type: gene sets mined from supplementary tables of open-access papers
Resource: https://rummagene.com/

Labelled up (51):
ADGRE1 BTG2 C3AR1 CCL17 CCL2 CCL20 CD40 CD48 CDKN1A CHST2 CLEC5A CSF3R CXCL9 DCBLD2 EDN1 EMP3 GABBR1 HBEGF ICOSLG IL10 IL15 IL15RA IL18 IL1A IL4R
IL7R IRF7 ITGB8 KCNJ2 KCNMB2 LCP2 LIF MEFV MSR1 NFKBIA OLR1 P2RX4 PTGER2 PTGIR PVR RASGRP1 ROS1 SLC7A1 SPHK1 STAB1 TACR1 TACR3 TAPBP TLR1 TNFAIP6
TNFSF15
